# pyruvate catabolic process

Organism: Rattus norvegicus
Source: Gene Ontology annotations
Aspect: biological process
Evidence codes: IDA direct assay; IEA electronic annotation; ISO sequence orthology

The chemical reactions and pathways resulting in the breakdown of pyruvate, 2-oxopropanoate.

Genes annotated directly (7):
- Dlat (dihydrolipoamide S-acetyltransferase): involved in, IEA; ISO
- Ldha (lactate dehydrogenase A): involved in, ISO
- Kyat3 (kynurenine aminotransferase 3): involved in, ISO
- Slc16a3 (solute carrier family 16 member 3): involved in, IEA; ISO
- Ldhc (lactate dehydrogenase C): acts upstream of or within, ISO | involved in, ISO
- Slc16a1 (solute carrier family 16 member 1): involved in, IEA; ISO
- Kyat1 (kynurenine aminotransferase 1): involved in, IDA PMID:7796908

Further genes annotated to more specific terms (5):
- ENSRNOG00000068011
- ENSRNOG00000068651
- Htt (huntingtin)
- Ldhal6b (lactate dehydrogenase A-like 6B)
- Ldhb (lactate dehydrogenase B)

Identifier: GO:0042867
Synonyms: pyruvate breakdown; pyruvate catabolism; pyruvate degradation
Parent terms: is a pyruvate metabolic process; is a monocarboxylic acid catabolic process
Child terms with annotated genes: pyruvate fermentation (7)
